Organism: Aspergillus nidulans FGSC A4
Source: Gene Ontology annotations
Aspect: biological process
Evidence codes: IBA biological aspect of ancestor; IEA electronic annotation

Genes annotated directly (3):
- ANIA_02283 (DNA-directed RNA polymerase I subunit RPA49): involved in, IBA
- ANIA_05921 (uncharacterized protein): involved in, IEA
- ANIA_10501 (TFIIB-type zinc finger domain-containing protein): involved in, IEA

GO term: RNA polymerase I preinitiation complex assembly
The formation of a large multiprotein-DNA complex that self-assembles on gene promoter through the sequential recruitment of the general initiation factors that compose the preinitiation complex (PIC) (which includes including UBF, SL1, RRN3 and TBP in human). The PIC engages RNA polymerase I on its DNA template strand and sparks polymerization of the first few RNA nucleotides.
Identifier: GO:0001188
Synonyms: RNA polymerase I transcriptional preinitiation complex assembly
Parent terms: is a transcription preinitiation complex assembly; part of transcription initiation at RNA polymerase I promoter
